Organism: Candida parapsilosis CDC317
Source: Gene Ontology annotations
Aspect: molecular function
Evidence codes: IDA direct assay

Genes annotated directly (1):
- MNX1: enables, IDA PMID:21474535

GO term: 4-hydroxybenzoate 1-hydroxylase activity
Catalysis of the reaction: 4-hydroxybenzoate + NADPH + H+ + O2 = hydroquinone + NADP+ + H2O + CO2.
Identifier: GO:0018678
Synonyms: 4-hydroxybenzoate 1-monooxygenase activity
Parent terms: is a oxidoreductase activity, acting on paired donors, with incorporation or reduction of molecular oxygen, NAD(P)H as one donor, and incorporation of one atom of oxygen
